Brain - Substantia Nigra Female 50-59
Homo sapiens, Enrichr library GTEx Tissues V8 2023

Set type: genes expressed above or below average in a tissue or tissue sample
Resource: https://gtexportal.org/home/

Up-regulated or higher (100):
RSPO2, LRRC55, OLIG1, PAAF1, TUB, SNCG, KIF6, SHTN1, RPE65, SLC6A11, CLDND1, APBA1, PLEKHB1, ALDH1A1, TH, DNAJC6, GALNTL6, GPR26, SLCO1A2, QDPR, SCD5, HIPK2, PKP4, NTSR2, HCRTR2,
SMIM10L2B, LACC1, OC90, TSC22D4, DBX2, SLC6A3, KCNE5, ELAVL2, C18orf32, CADPS, BAALC, SLC5A11, TUBB2B, SLC15A5, SLC10A4, ERMN, ADARB2, GLRA1, HMX1, SPOCK3, MTURN, SH3GL3, CHRNA6, ZAR1, DYNC1I1,
TMEM255A, CDH8, ROM1, RAB3C, SV2C, LMX1B, MBP, BCAS1, DOK6, LUZP2, KLHL1, LHPP, POU3F2, RET, PAQR6, FAM219A, CLEC19A, PLCXD2, TRIM41, SLC2A13, PIRT, GFAP, PMP2, GSG1L, EN1,
TMEM200C, PAIP2B, NEFL, FGF1, KCNG4, SPX, PHYHIPL, DYNC1LI2, P2RY12, LPAR1, VWC2L, SIAH3, TUBB3, CTNNA3, SLC18A2, MOBP, DNER, TP53INP2, FOXB1, CHRNB3, RND2, SNX10, KCNJ6, ANKRD40, NIPA1
